Disease: Atypical fibroxanthoma of skin
Species: Homo sapiens
Database: DisGeNET, all sources
UMLS: C0346053
Class: Neoplastic Process

Score below 0.1, mostly text-mined (27):
- TP53 (tumor protein p53)
- ALK (ALK receptor tyrosine kinase)
- ACVRL1 (activin A receptor like type 1)
- CCND1 (cyclin D1)
- TNFRSF8 (TNF receptor superfamily member 8)
- CD74 (CD74 molecule)
- CDK4 (cyclin dependent kinase 4)
- CDKN2A (cyclin dependent kinase inhibitor 2A)
- FGFR1 (fibroblast growth factor receptor 1)
- FGFR3 (fibroblast growth factor receptor 3)
- FGFR2 (fibroblast growth factor receptor 2)
- FOXC2 (forkhead box C2)
- GPR4 (G protein-coupled receptor 4)
- KRAS (KRas proto-oncogene, GTPase)
- MITF (melanocyte inducing transcription factor)
- MKI67 (marker of proliferation Ki-67)
- MME (membrane metalloendopeptidase)
- MYC (MYC proto-oncogene, bHLH transcription factor)
- NRAS (NRAS proto-oncogene, GTPase)
- PIK3CA (phosphatidylinositol-4,5-bisphosphate 3-kinase catalytic subunit alpha)
- SLPI (secretory leukocyte peptidase inhibitor)
- SEC62 (SEC62 preprotein translocation factor)
- TYR (tyrosinase)
- EZR (ezrin)
- IMP3 (IMP U3 small nucleolar ribonucleoprotein 3)
- MIB1 (MIB E3 ubiquitin protein ligase 1)
- LOC110806263
